Organism: Homo sapiens
Source: Gene Ontology annotations
Aspect: molecular function
Evidence codes: ISS sequence or structural similarity

Genes annotated directly (1):
- PRMT2 (protein arginine methyltransferase 2): enables, ISS

GO term: histone H3R8 methyltransferase activity
Catalysis of the reaction: S-adenosyl-L-methionine + (histone H3)-arginine (position 8) = S-adenosyl-L-homocysteine + (histone H3-N-methyl-arginine (position 8). This reaction is the addition of a methyl group to the arginine residue at position 8 of histone H3.
Identifier: GO:0140592
Synonyms: histone H3R8 arginine methylase activity; histone H3R8 arginine methyltransferase activity; histone methyltransferase activity (H3-R8 specific); histone-H3R8 methyltransferase activity
Parent terms: is a protein-arginine N-methyltransferase activity; is a histone H3 methyltransferase activity
